Leo1 (Leo1, Paf1/RNA polymerase II complex component) (part 1 of 2)
Mus musculus, TFLink, small- and large-scale evidence

Targets (3938):
Lipe, Ccdc51, Recql, Ilkap, Slc25a3, Ulk3, Psmb4, Dvl3, Gm11175, Adsl, Nxf1, Stat3, Rps11, Ggcx, Trim37, Ptdss2, Nkiras2, Nabp1, Cpz, Hax1, Styx, Btbd3, Zfp384, Cip2a, Hsp90ab1,
Lrrc46, Srsf6, Btg3, Trim3, Proser3, Gna11, Klhl18, Tex30, Cul9, Golm2, Hnrnpf, Tspan1, Cilk1, Limk1, Tex44, Sec61a2, Azi2, Sugp2, Rab3gap1, Tbc1d31, Sephs1, Zfp423, Aurkb, Traf7, Cox18,
Hipk1, Fam72a, H2ac8, Morf4l1, Elmod2, Amotl2, Arhgap18, Trmt44, Galnt11, Lztr1, Prkacb, Fanci, Cdan1, Sephs2, Zfp106, Cox8a, Esrp2, Cyb5r4, Rps9, Ehbp1, Tnpo2, Slc68a1, Inpp5f, Ubap2l, Reep3,
Camsap2, Gtf2a1, Acvr1, Gpr75, Cand1, Cd2ap, Ccdc47, Krtcap3, Ankfy1, Trim28, Ctxn3, Yap1, Dido1, Hexim2, Zdhhc16, Impdh2, Dhdds, Traj34, Lrrc28, Bag6, Med12, Rbm28, Rasa3, Cbfa2t2, Med20,
Tk1, St3gal4, Wrap73, Dcaf8, Cldn7, Arl4a, Derl2, Pmvk, Adrm1, Wars2, Purb, Rae1, Bcas1, Nat10, Gm1123, Smpx, Slc4a4, Mier1, Lyrm2, Gxylt1, Rtel1, Rab1a, Brox, Smpd2, Bmper,
Sdhd, Rdm1, Chrne, Tzmp1, Wdr75, Gm20379, Wnk4, Rabgef1, Huwe1, Ptbp1, Ankrd40cl, Psmc2, Fam161b, Tle3, Pomt1, Coa5, Amigo3, Dpp8, Etfrf1, Gcfc2, Ahcyl1, Nipa1, Cnnm2, Nap1l4, Adh1,
Sync, Khdrbs1, Kat7, Anapc16, Rc3h2, Cct8, Gm21738, Nmbr, Scp2, A730061H03Rik, Cad, Ly6a, Ddrgk1, Smim7, Parp4, Nfat5, Smg6, Zfp940, Exoc1, Alg3, St7l, Lrrfip1, Grk2, Camk2n2, Nup88,
Fdxacb1, Asb14, Gapdh, Mnd1, Sgk1, B4galt5, Ppp2r3d, Ptges2, Sema3a, Akt2, Dmpk, Dcph1, Foxp3, Mtss2, Slc39a7, Fmc1, AU041133, Sec22b, Sympk, Dnajb12, Rps19, Mafg, Pelo, Ly6e, Acaca,
Mrps28, Ctsa, Lias, Otub1, Vdac1, Hmcn2, Slc31a1, Zfp663, Mast4, Eif5b, Skp2, Ube2r2, Cfap97d1, Nin, S100pbp, Srp14, Slx4, Cd44, Usp36, Ptbp2, Vwa3a, Lsmem1, Vkorc1, Psmb1, Clta,
Mpdz, Pipox, Cap1, Hoxc6, Plbd2, Kpna6, Rcbtb1, Ppwd1, Dcps, Mgat4b, Wdr73, Dync2li1, Naa25, Rnf8, Cfap53, Megf8, Sp1, Gm13090, Zfp608, Rflna, Pign, Cox16, Ndufaf6, Ptpn23, Unc50,
Snapc2, Sf1, Timm10, P4ha2, Mrpl33, Sipa1, Frs3, Ift172, Mtnd6, Rpgrip1, Nudt19, Usp33, Elp6, Snx14, Dynll1, Impact, Arhgap1, Mrpl12, Xpo6, Ppil1, Nek9, Synrg, Slc34a3, Hint3, H2-T23,
Rrm2b, Mturn, Sdk2, Bltp3a, Golga5, Capzb, Cnn3, Thoc6, Cebpg, Myo1b, Selenof, Tmem210, Lap3, Gm10718, Smg5, Hes1, Tns3, Tor1a, Nsd2, Fam234a, Ppp1r35, Krcc1, Cast, Irf7, Osgin2,
Chst3, Birc5, Fos, Lpin2, Cpsf6, Chaf1b, Mnmip1, Agbl3, Fbxo11, Lrp6, Maged1, Fkbp1a, Orai2, Gtf3a, Lemd2, Gm28036, Zfp87, Plod1, Fam227b, Rbm18, Mogs, Gm1110, Prune2, Tbx15, Nsmf,
Ndufb10, Mprip, Nav1, Pip4k2a, Mcm6, Optn, Csrp3, Mkks, Srgap3, Cyb561d1, Ppat, Usp19, Cdc25a, Phlda3, Dnttip2, Cyth1, S100a10, Tom1l1, Trappc2b, Nav2, Atp5f1a, Lif, Rpf2, P3h3, Ap1g2,
Celf2, Ahsa2, Stau1, Adgrb3, Fsd1l, Vegfa, Sh3glb1, Amacr, Gfpt1, Tpbg, Gm10604, Crybb3, Kif17, Mbd5, Adgrl3, Hipk3, N4bp2, Cd320, Nisch, Ptger1, Vgf, Banp, Rnf13, Fbn1, Mkln1,
Ncbp1, Serhl, Pik3c2a, Atf5, Smtnl1, Dhx30, U2af2, H3c1, Znrf2, Vezf1, Rabepk, Dnaaf5, Gigyf2, Pan3, Psme4, Ubxn8, Cemip, Arhgef1, Suds3, Sppl3, Otud1, Stk4, Thumpd2, Sec63, Dph1,
Usp16, Prkab2, Phlda1, Rbm22, Trmt11, Kif13a, Rabggtb, Slc38a6, E2f8, Zfp292, L3mbtl2, Serpinb6e, Psma7, Sfr1, Nsrp1, Elp2, Tomt, Ehd3, Myo10, Avil, Ttn, Top3b, Gm10801, Hes6, Carmil1,
Fbxo4, Vamp3, Tle6, Rnaseh2c, Pkp4, Kctd15, Psph, Tnfrsf19, Ube2q1, Cdk5rap3, Cdc16, Calm1, Camsap1, Ctsd, Tm4sf1, Kcnd1, Cdc42ep4, Nudcd1, Gng4, Rhof, Pcyox1l, Dtwd2, Lig1, Pltp, Srsf5,
Slc35e2, Cep83, Eif2b4, Rps18, Fgfr3, Eif4g3, Stx5a, Slc5a6, Fscn1, Grn, Msh4, Atxn2, Me3, H2ac13, Sqle, Flvcr1, Dennd6b, Slc9a1, Gsdmc4, Ybx2, Snx17, Tmem39b, Ccng1, Sh2d5, Akap13,
Dusp13, Ahnak, Gpbar1, Ppil2, Cyth2, Gm17409, Mospd2, Haspin, Lamtor1, Tmbim6, Elac2, Fgfr1op2, Qtrt1, Pate2, Ccnl2, Cd247, Zrsr2, Slc6a8, Ugcg, Txlnb, Nudcd2, Trav13-2, Serpinb6a, Rnft1, Rfx1,
Vma12, Catsperd, Zwint, Vav3, Frg2f1, Anxa1, Arhgap19, Nrdc, Arfgap1, Cisd3, Clasrp, Thap2, Slc25a39, Bloc1s1, Ndc1, Gga1, Rnf4, Cyp26a1, Tnnt2, Zbtb25, Churc1, Ptgs2, Ppp4r3b, Mrpl11, Adam11,
Prnp, Ddx59, Egfl7, Siral2, Tti2, Stx4a, Dnajb5, Tcte2, Rbbp7, Fbxw2, Dipk1a, Tra2b, Pmm1, Prr11, Cfap251, Rfc4, Rpl5, Psap, Psd4, Rer1, Ppp1r3g, Dcakd, Ripor3, Slc4a8, Lpcat4,
Tsacc, H2bc22, Tmem116, Cpsf1, Wdr74, Rab8b, Nme2, Slc39a13, Lmna, Tbce, 2810408A11Rik, Rsbn1l, Naprt, Thoc1, Zfand3, Tbcd, Prrc2c, Ewsr1, Rxfp3, H2ac22, Foxc1, Yy1, Cux1, Ucp2, Dop1b,
Pias4, Wnk1, Oscp1, Aida, Cenpc1, Gdap2, Sorbs2, Pafah2, Mtif2, Mtres1, Meis2, Sar1b, Actn3, Uqcc6, Col1a2, Sec24a, Mylk3, Tubb2a, Cul5, Tcf4, Tpm2, Gm21985, Gins4, Spryd3, Wasf2,
Dera, Asap2, P4hb, Sdad1, Cfap69, Rpl11, Epb41l4b, Zfand4, Lca5l, Smim5, Iqgap3, Brca1, Cops8, Spsb3, Rpl13a, Gpd2, Sbf1, Fn1, Phkg2, Psmb3, Tpra1, Rnf5, Cilp2, Ninj1, Maco1,
Ankle1, Anln, Kif9, Qtrt2, Cntd1, Chtop, Nol9, Gpbp1l1, Arhgap21, Vac14, Aadat, Spata17, Arpp19, Cntnap4, Krt80, Brinp3, Sema3b, Ralgapb, Ddx39b, Man1a2, Zfp866, Hinfp, Asb8, Rb1cc1, Ncapd2,
Btbd19, Cabyr, Mapk8ip2, Pdlim2, Opn1sw, Mfap1b, Dcaf17, Tmem198, Gng14, Tubb5, Ttc39d, Pink1, Ube2i, Fbxl7, Nck1, Irgc, Col9a3, Tfap2c, Sestd1, Armc9, Hmgcr, Smarcad1, Zfp146, Dnajc7, Abo,
Elmo3, Hid1, Psma5, Nr2f2, Rpl31, Reps1, Scn5a, Actn4, Plpp5, Mesd, Sh3bgrl3, Adra1d, Ints10, Gdf9, Tyw5, Tpm3, Thrap3, Inpp5e, Ptp4a1, Iah1, Nop2, Luc7l, Megf10, Wsb2, Mia3,
Nfs1, Tusc3, Nadk, Fastk, Mrps33, Hrh3, Plec, Nipsnap2, Adnp, Ints3, Ccndbp1, Asap1, Rnf43, Zbtb38, Map1lc3a, Lyrm7, Ifrd2, Btf3l4, Cfap298, Zfp516, Arhgef40, Cchcr1, Ssbp3, Pura, Ift122,
Arhgef25, Mtfr1l, Rplp2, Fus, Ccdc9, Anapc13, Nmrk2, Aldh2, Mdm2, Dnajc17, Fam174c, Maoa, Zmiz1, Rps2, Ccdc191, Pigw, Hipk2, Itprid2, Keap1, Topbp1, Tmem168, Zfp68, Stx6, Srek1ip1, Luc7l2,
Eef1akmt4, Hexim1, Psmd4, Mterf4, H2ac18, Lsm3, Zfp644, Vcan, Srgap2, Srsf11, Usp10, Zbtb1, Vmp1, Tmem14c, Arhgap27, Pet117, Rbm38, Pofut4, Arhgap29, Glce, Pitpnm2, Snx7, Chchd3, Zfp473, Trim36,
Atp5pf, Hmmr, Otud7a, Xpnpep3, Fgd6, Fam117a, Rragc, Zfp383, Slc32a1, Sfpq, Vps13d, Mybl2, Tmem165, Plk4, Uspl1, Chrna10, Enkur, Tob2, Adcy7, Cacna2d1, Hoxa6, Lyar, Myo1c, Selplg, Ap1s2,
Isca1, Fyco1, Riok2, Vps52, Acot2, Ppic, Ppp5c, Gm28047, Ephx1, Cog4, Zdhhc8, Gcc1, Tfb2m, Klhl17, Cog3, Pcid2, Prim1, Chpf, Casc3, Utp20, Itgb1bp2, Hnrnpk, Gtf2ird1, Pds5a, Cfap299,
Ramacl, Zfp953, Dnaja1, Dagla, Hist1h2ap, Akap8l, Hspb6, Wdr37, Nrn1l, Obox7, Caap1, Arid3a, Arhgap35, N4bp2l1, Rab11fip2, Wfs1, Nucleolin, Acsbg1, Ppip5k1, Marchf4, Tph2, Gabarap, Flot1, Psors1c2, Mark2,
Oip5, Etfa, Ccna2, Akt1, Mre11a, BC049762, Tgfbrap1, Gdf1, Sp4, Nfix, Tmcc2, Usp42, Kdm5a, Slc38a1, Card19, Ap2b1, Mbnl1, Kdm4c, Aanat, Wfdc3, Arl8a, Brwd3, Ube4b, Rrp7a, Sugt1,
Sertad4, Apol8, Ptpn7, Tmed1, Vps33a, Rpap2, Cstf2, Tmtc4, Hmgn2, Slc25a17, Eif3m, Kdm5b, Pold1, Apobec3, Doc2g, Gp5, Kin, Slc23a1, Ttyh2, Rusc2, Megf9, Zfp948, Heatr6, Akap1, Zfp382,
Emg1, Vim, Klhdc8b, Btf3, Usp37, Mertk, Rapgef2, Sfmbt1, Slc16a11, Chmp5, Obscn, Pdcd4, Pnpla6, Ppp2r1a, Rbm15b, Arhgef5, Dlst, Ahnak2, Trpc4ap, Garnl3, Ccnf, Thumpd3, Ptma, Map2k2, Mlxip,
Noct, Slc44a1, Micall1, Serp1, Rhoa, Gcat, Adipor2, Dvl2, Plekhj1, Tnpo3, Slc20a1, Tgif1, Cul4a, Chd3, Trmo, Eno3, Tmem131, Epn1, Ccnt2, Fbll1, Dhx8, Macf1, Slc22a23, Gstz1, Tagln2,
Ccer2, Vamp8, Usp2, Rars2, Esf1, Mtus2, Akt1s1, Lat2, Mettl25, Tyw1, Spata2l, Asb6, Slc4a11, Rbms1, Slc17a6, Atf1, Gdf5, Pex5, Zfp697, Bltp1, H2bc18, Etfdh, Dnajb9, Afg2a, Hacd3,
Wwtr1, Fbxo46, Ttc16, Agpat4, Ppp3cc, Ncan, Ubxn11, Rtf1, Nrxn2, Atxn2l, Trak2, Scamp5, Iars1, Dyrk2, Relb, Rab33b, Mat2b, Stk16, Nfkb1, Wdr41, BB014433, Hyou1, Tesk2, Rdh5, Qtman,
Ppp3cb, Eef2k, Dst, Slc30a7, Aldoa, Gusb, Msh3, Sytl1, Or5b99, Prpf38a, Npm2, Ago2, Cdnf, Cbfb, Pex1, Thbs3, Crip1, Dnah17, Commd1b, Ptgdr2, Lonp2, Leng8, Vars1, Alg5, Scamp3,
Grip1, Mdh1b, Kdm6b, Ltbp1, Ctdspl2, Cops3, Ccn2, Caprin1, Mtcl1, Hbp1, Creb3, Wfikkn1, Pea15a, Txnrd3, Pygo2, Zfp276, Pi4ka, Ubn2, Fscn2, Smim17, Cyp51, Erap1, Sipa1l1, Fbxo7, Sarnp,
Lrrc8d, Rasl10a, Hmgb3, Kcnj14, Zzef1, Fntb, Catsperh, Cops7a, Btbd2, Sdhc, Zfp184, Mecom, Slc38a10, Dusp2, Polr3c, Cers1, Eif5a, Bora, Pms2, Pacs1, Foxo3, Ankrd17, Gpr107, B230217C12Rik, Plekha6,
Pycr2, Pam16, Plcd3, Nedd4, Gm10382, Tmem234, Rtkn, Cdh18, Lsm6, Arhgap39, Zbtb11, Myom2, Sft2d2, E030018B13Rik, Btbd8, Egf, Eif1, Snx21, Igf1r, Stac3, Dtx4, Slc33a2, Tdrd3, Tmem158, Blcap,
Pde7a, Jade1, Acly, Abtb2, Ddx6, Plekhd1, Aff4, Ttc9, Igkv10-95, Sytl2, Rpl26, Zfp385b, Urgcp, Tradd, Senp1, Pcbp1, Timm8b, Frmd4a, Mgme1, Hmces, Pcdh1, Lsm12, Adgre5, Gpx4, Telo2,
Dap, Psmd2, Smg1, Ap2m1, Scamp4, Ccdc154, Gnb2, Slc19a1, Naa16, Slc4a3, Psen2, Styk1, Tmem190, Flii, St6galnac4, U2surp, Eef1akmt3, Ebpl, Adk, Pfkp, Xrra1, Clu, Rab3gap2, Tfe3, Fgfr1,
Mxd4, Nf2, Spire2, Sdf4, Rgl1, Rapgefl1, Arfip2, Psmd9, Ftl1, Tas1r1, Arap1, Stx16, Jrkl, Dctn4, Sdhaf2, Extl1, Arhgap31, Rps8, Prelid1, Hsd3b7, Gnpnat1, Cog1, Paqr6, Npr3, Gen1,
Zfp998, Scg2, Gm28042, Lbr, Tceanc2, Ddhd2, Irgm1, Klf11, Stx18, Zfp874b, Slc9a8, Ube2q2, Septin1, Aimp1, Bad, Timm17a, Acsl3, Decr2, Gstm1, Snta1, Tmem214, Kash5, Zfp607b, Pam, 1700013H16Rik,
Cdk16, Usf2, Slc29a1, Ppm1j, Stard3nl, Rabep1, Edc4, Smarca5, Wdr90, Calm2, Anapc5, Hnrnpm, Pcsk7, Cdkl5, Npdc1, Tigit, Vav2, Osbpl2, Mfhas1, Ppa2, Ywhaq, Dnase2a, Kif19b, H2ac15, Tia1,
Trap1, Gramd1a, Cep295, Nbr1, Rnf217, Sdccag8, Prune1, Entrep3, Tubgcp6, Chd1, Gne, Etf1, Ptpn21, Lysmd4, Star, Rdh19, Lbhd1, Tpm1, Cplane1, Atpsckmt, Mrln, Cdk2ap1, Sphk2, Tmc6, Vps26a,
Tmem59, Usp3, Tmem86b, Utp14b, Uts2r, Abcc8, Dap3, Zfp113, Hp1bp3, Mutyh, Gm12258, Caskin2, Ezh2, Ecd, Txn1, Fndc3a, Spr, Plxnb1, E2f1, Ca15, Ergic1, Traf6, Srpra, Tubb6, Ugt2a2,
Ppp2r5e, Ercc6l2, Vwf, Zfp236, Usp38, Faim2, Mrm1, Pkn2, Lgr6, Abcd3, Fbxw17, Ncoa5, Zfp672, Las1l, Dcdc2b, Ece2, Ipo9, Neurod4, Ppp2r5a, Dusp6, Mapk14, Tmem129, Gm28539, Eif4a2, Fkbp14,
Dcaf6, Rpl10, Rmnd5a, Zmynd10, Racgap1, Ddx51, Eif4e2, Slc23a2, Mrps17, Msh5, Pdha1, Ltbp2, Fam107b, Fubp3, Ylpm1, Ankle2, Clcn3, B4galt2, 2010109A12Rik, Mboat2, Dgcr8, Cox6c, P3h1, Pip4k2b, Ercc1,
Map3k7, Tsc1, Pigo, Mst1, Thbs1, Cmtr1, Cspp1, Chmp4b, Trp53, Htr2b, Far1, Abhd10, Mindy1, Psme1, Apaf1, Slc25a10, Napepld, Gosr1, Mtg1, Six5, Ppp1r15a, Alg6, Flrt2, Abraxas1, Grpel2,
Cop1, Trrap, Rnf10, Mgst2, 4933406P04Rik, AI606181, Plcg1, Gmeb1, Exosc8, Rrp9, Blmh, Phip, Lmf2, Trabd, Ints14, 9530068E07Rik, Mapk8ip3, Bod1l, Ubb, Adar, Rab43, Uhmk1, Nmt2, Mad1l1, Otos,
1700069L16Rik, Slc75a1, Tomm6, Anp32a, Mpv17, Shb, Setd6, Rrp36, Brd4, Snf8, Myc, Stn1, Fam110b, 4933411G06Rik, Wrap53, BC025920, Zfp882, Kptn, Glra1, Fem1b, Tspan31, Osbpl7, Mtf2, Nab2, Rbm4b,
Ltv1, Brca2, Pgm2, Kmt5a, Fbxw7, Bpnt1, Rec114, Qki, Ift80, Nuf2, Morf4l2, Tent4a, Set, Taf10, Nbea, Zfp27, Lrsam1, Kpnb1, Taok2, Gcdh, Tbc1d14, Pih1d1, Eci1, Timm10b, Harbi1,
Dhcr7, Dusp3, Arl5a, Adam5, Plekha4, Med13, Tspan9, Zmat1, Slc29a2, Mtfr2, Aff1, Per3, Dnajc1, Hsd17b4, Gtpbp3, Ddx19a, Dnajc13, Gm5113, Nfil3, Svil, Msl3, C1qtnf12, H3c2, Xrcc4, Nrxn1,
Fbxl19, Ap3m2, Tapbp, Hcfc1r1, Scamp1, Grcc10, Gm10717, Slc3a2, St13, Coro1c, Usp46, Ndrg1, Twf2, Mpv17l, Anapc15, Ehd2, Usp45, Ubac2, Actl7a, Cwc22, R3hdm1, Ints13, Tma16, Bcl9, Gnpat,
Fzd7, Ddr2, Slc25a53, Cnbd2, Srcap, Tbc1d17, Pigu, Synj2, Prr33, Slc12a4, Rab11fip1, Rbm7, Trmt10a, Mtnd2, Prkg2, Mrpl24, Erfe, Ect2, Fv1, Proca1, Ube2d3, Slc25a34, Supt6, Ppp6r1, Usp34,
Slc44a5, Dnajc14, Ark2n, Gm10644, Pik3r2, Kcnq4, Nagpa, Diras2, Stk40, Hivep2, Zfand5, Cep120, Btaf1, Ascc1, Tcea2, Gga2, Traf5, Slc22a16, Sfi1, C1qbp, Zfp335, Tinf2, Glud1, Ttll3, Speer4d,
Ripk1, Aak1, Ctu2, Thnsl1, Akap9, Calm3, Cnppd1, Ptger4, Iba57, Lpcat3, Acsl6, Batf2, Sys1, Ift140, Commd3, Ino80, Ajm1, Glod4, Bdnf, Iqsec1, Mettl3, Herpud2, Hspa8, Slc25a15, Pank4,
Taok1, Gm10720, Tpst2, Itga2b, Timm22, Phldb1, Trim2, Gm10719, Srsf1, Kdsr, Ephx3, Celf1, Sirt7, Rbl2, Syt11, Rcor1, Cnot11, Agk, Eif3l, Scfd1, Pde4d, Dclk1, Mcts1, Ndfip2, Rpl28,
Fbxl17, Bco2, Rmnd5b, Vcp, H2ac4, Tm9sf4, Uhrf1, Wapl, Mrps12, Nt5dc1, Med7, Zfp91, Stat5a, Pds5b, Gtf3c6, Rpl21, Sco2, Sgtb, Vpreb1a, Hltf, Mastl, Ino80e, Mars1, Pim2, Paxbp1,
Myo5a, Selenos, Pkn3, Tbc1d7, Chd6, Zfp976, Retreg1, Mctp1, Aamdc, Mus81, Commd1, Zranb1, Fam76b, Rtkn2, Prkcd, Slmap, Krt86, Pitx2, Ckb, Rac3, Efr3a, Slc44a3, Emc7, Pnma1, Ugp2,
Slc25a28, Slx1b, Adam17, Rere, Atp6v1f, Tmem63b, Mfsd2b, Rhbdd1, Ibtk, Alg1, Mettl5, Fes, Cep170, Usp12, Mrgpre, Cox7a1, Siae, Psip1, Zfp326, Zbtb12, Fam219a, Pik3r1, Zfp438, Gpr153, Itsn1,
P2rx7, Rnf166, Pcna, Sumf1, Rpl6, Elf2, Zbtb18, Naa30, Yars2, Secisbp2, Gspt1, Gm5105, Auts2, Arfgap2, Apbb2, Srd5a3, Nusap1, Dnajc8, Sec11a, Mapk12, Capn10, Mllt6, Tsen54, Rnf214, Aprt,
Rprd2, Isyna1, Muc2, Ccdc59, Mpped2, Senp6, Safb2, Amn1, Cep57l1, Clic1, Rxrb, Epo, Cyfip1, Cenpx, Mdn1, Nsd3, Slc35a2, Poc5, Atp2a2, Slc38a2, Uchl1, Rraga, Als2, Nup188, Ssrp1,
Lin7b, Gm11149, Morn1, Spag1, Acadsb, Tmem95, Bbs5, Thap3, Cstdc2, Rapgef4, Nop56, Tatdn2, Zbtb20, Tmem240, Entr1, Sec24c, Slc9a9, BC106179, Ifrd1, Wbp11, Toe1, Cdk13, Ncapg, Adipor1, Kif11,
Lhx3, Zfp811, Magoh, Sh3rf3, Cnih2, Pex11b, Nexn, Hdhd2, Tesmin, Galk2, Omd, Rpl36a, Fancl, Agrp, Kbtbd11, Srpk3, Surf1, Ifitm10, Pkig, Rras, Serac1, Dusp12, Tpr, Cep95, Golga1,
Ppp1cb, Nudt2, Srrm1, Fxr1, Kif26a, Shld2, Cdc6, Hspe1, Med1, App, Top1mt, Rplp0, Atg7, Eif4a1, Hoxa11, Pard6a, Neil3, Sprr1b, Pprc1, Acadm, Gtf2h3, Gm10912, B930094E09Rik, Rerg, Tubg2,
Tmem38b, Slc38a7, Rtn4, Cltc, Ints8, Tns1, Eya2, Usp48, Micu3, Zfp142, Zfp747, Zfp629, Kpna4, Trpm8, Tbc1d19, Lsm14a, Thbs2, Gba1, Gm5447, Ptpn14, Tas2r137, Prdm5, Trip4, Myl4, Caml,
Ttc36, Atp2a1, Atp6v0a2, Bola3, Zbtb6, Nme1, Anxa2, Dnajb6, Gar1, Prorp, Sanbr, Nup85, Slc31a2, Cers2, Rhobtb1, Arf2, Mafk, Arhgef10l, Nptn, Cuedc1, Zfpm1, Ccne2, Apbb3, Cfap157, Prkag1,
Chka, Nlrp5, Nub1, Sec16a, Mfsd11, Pfdn2, Ccnt1, Gm3086, R3hcc1, Rxylt1, Rnf20, S100a3, Tssc4, Zfp646, Fbxw9, Trnau1ap, Tmbim1, Tapt1, Ssx2ip, Ice2, Dclre1b, Gatd3a, Exoc3, Copb1, Capn15,
Nsmce1, Slc28a1, Lcn12, Map4k4, Tbc1d9, B3gat3, Spata31e2, Chd9, Psmd1, Akain1, S100a4, Rps23, Gcn1, Chchd4, Atp6v0c, Pop7, Erbin, Npffr1, Tardbp, Iffo1, Nectin3, Ern1, Rbm12, Usp35, Lpar2,
Rsf1, Adprh, Adgrg4, Slc66a1, Tppp3, Map2k1, Usp53, Nsf, Blnk, Slain2, Zdhhc11, Ckap5, Rnf38, Vwc2l, 2310009B15Rik, Rab1b, Osbp2, Zfr2, Ppp1r18, Rfx3, Crem, Ankra2, Zbtb26, Sqstm1, Ccdc141,
Phf10, Cnpy2, Mrpl23, Ube2a, Scgb1c1, Klf3, C8g, Aarsd1, Rps15a, Pef1, Fndc3b, Rprd1a, Coa7, Pdzrn3, Map3k14, Shd, Fam135b, Sh3bp5, Txnrd2, Yif1a, Ston2, Clk1, Kazald1, Meltf, Hnrnpu,
Mrpl39, Ap1m1, Tgfb2, Bpnt2, Prkcg, Aste1, Epb41l5, Polr2a, Dynlt1, Mrm3, Tbp, Jpt2, Tbc1d10a, Myl6, Atg4c, Zcchc24, 2200002D01Rik, Scnn1g, Stxbp3, Deptor, Rccd1, Acbd5, Pabpc1l, Ro60, Mcph1,
Hnrnpd, Stam, Htr1a, Adprhl1, Elk1, Htr5b, P2ry6, Smim19, Zfp280d, Tanc1, Chac2, Furin, Hrc, Klhl9, Fra10ac1, Bola1, Olfml3, Fbxw4, Dusp4, Traj33, Dhx57, Naca, Ywhaz, Lrrc1, Kcnh1
